Echovirus E11 1B(VP2)
Homo sapiens, Enrichr library Virus-Host PPI P-HIPSTer 2020

Set type: human proteins that interact, or are predicted to interact, with a virus or viral protein
Resource: http://phipster.org/

Genes (41):
- APOH (apolipoprotein H)
- APP (amyloid beta precursor protein)
- BAG3 (BAG cochaperone 3)
- C1S (complement C1s)
- C2 (complement C2)
- C4BPA (complement component 4 binding protein alpha)
- CD46 (CD46 molecule)
- CD55 (CD55 molecule (Cromer blood group))
- CFB (complement factor B)
- CFH (complement factor H)
- CFHR4 (complement factor H related 4)
- CFHR5 (complement factor H related 5)
- CR2 (complement C3d receptor 2)
- CSMD1 (CUB and Sushi multiple domains 1)
- CSMD2 (CUB and Sushi multiple domains 2)
- CSMD3 (CUB and Sushi multiple domains 3)
- CSNK2A1 (casein kinase 2 alpha 1)
- F13B (coagulation factor XIII B chain)
- FN1 (fibronectin 1)
- GRB2 (growth factor receptor bound protein 2)
- ICAM1 (intercellular adhesion molecule 1)
- MASP2 (MBL associated serine protease 2)
- MDM2 (MDM2 proto-oncogene)
- NPM1 (nucleophosmin 1)
- SELE (selectin E)
- SELL (selectin L)
- SELP (selectin P)
- SEZ6 (seizure related 6 homolog)
- SEZ6L (seizure related 6 homolog like)
- SEZ6L2 (seizure related 6 homolog like 2)
- SRC (SRC proto-oncogene, non-receptor tyrosine kinase)
- SRPX (sushi repeat containing protein X-linked)
- STAT1 (signal transducer and activator of transcription 1)
- STAT3 (signal transducer and activator of transcription 3)
- SUSD4 (sushi domain containing 4)
- SVEP1 (sushi, von Willebrand factor type A, EGF and pentraxin domain containing 1)
- TPO (thyroid peroxidase)
- YWHAE (tyrosine 3-monooxygenase/tryptophan 5-monooxygenase activation protein epsilon)
- YWHAG (tyrosine 3-monooxygenase/tryptophan 5-monooxygenase activation protein gamma)
- YWHAQ (tyrosine 3-monooxygenase/tryptophan 5-monooxygenase activation protein theta)
- YWHAZ (tyrosine 3-monooxygenase/tryptophan 5-monooxygenase activation protein zeta)
